GO term: proteasome binding
Species: Drosophila melanogaster
Database: Gene Ontology annotations
Description: Binding to a proteasome, a large multisubunit protein complex that catalyzes protein degradation.
Identifier: GO:0070628
Parent terms: is a protein-containing complex binding
Aspect: molecular function
Evidence codes: IBA biological aspect of ancestor; IEA electronic annotation; IPI physical interaction

Genes annotated directly (7):
- Rpn13R (Regulatory particle non-ATPase 13-related): enables, IEA
- Ubc4 (Ubiquitin conjugating enzyme 4): enables, IPI with Rpn10 PMID:11862484
- Ubqn (Ubiquilin): enables, IPI with Rpn10 PMID:21973017
- Usp2 (Ubiquitin specific protease 2): enables, IPI with Rpt6 PMID:25027767
- rngo (rings lost): enables, IPI with Rpn10 PMID:21444692
- PI31 (Proteasome inhibitor 31 kDa): enables, IEA
- Rpn13 (Regulatory particle non-ATPase 13): enables, IEA

Genes annotated directly: enables, IBA (5):
CG10694, CG5199, PSMG1, Rad23, Usp14
